Gene-disease associations from all sources, text mining included, DisGeNET
Organism: Homo sapiens

JOUBERT SYNDROME 33: PIBF1
JOUBERT SYNDROME 35: ARL3
JOUBERT SYNDROME 4 (disorder): NPHP1, RPGRIP1L, TMEM237
JOUBERT SYNDROME 5: CEP290
JOUBERT SYNDROME 6: TMEM67
JOUBERT SYNDROME 7: RPGRIP1L
JOUBERT SYNDROME 8 (disorder): ARL13B
JOUBERT SYNDROME 9 (disorder): CC2D2A
JOUBERT SYNDROME 9/15, DIGENIC: CC2D2A, CEP41
JUVENILE POLYPOSIS OF STOMACH: BMPR1A, SMAD4, ENG
JUVENILE POLYPOSIS/HEREDITARY HEMORRHAGIC TELANGIECTASIA SYNDROME (disorder): SMAD4
Jaccoud's syndrome: TRBV20OR9-2, CXCL13, IFIH1
Jalili syndrome: CNNM4, IQCB1
Jankovic Rivera syndrome: ASAH1
Jansen type metaphyseal chondrodysplasia: PTH1R, PTH, PTHLH, TYRP1, TBPL1
Jaundice, Hemolytic: G6PD, ANK1, COL4A1
Jaw Cysts: NT5E, PTCH1, HPP1
Jeavons syndrome: ABAT, NEXMIF
Jejunal Atresia: RFX6, CENPF, TTC7A
Jejunal Atresia with Microcephaly and Ocular Anomalies: CENPF
Jejunoileal ulceration: TTC7A
Jensen syndrome: TIMM8A
Jerk Nystagmus: RPGRIP1
Jerk-locked premyoclonus spikes: ADRA2B, SAMD12
Jerky ocular pursuit movements: KCNC3, PRNP, SPTBN2, GBA2, TTBK2
Jervell And Lange-Nielsen Syndrome 1: KCNQ1, KCNE1, KCNQ1OT1, KCNQ1-AS1
Joint Instability: COMP, ZNF469, CHST14
Joint contracture of the 5th finger: GJA1, PITX1, AUTS2, ZDHHC9
Joint function disorder: MMP13, TIMP1
Joint swelling inflammatory: IL1B
Jones syndrome: CD247, IFNG, TLR7
Joubert syndrome with Jeune asphyxiating thoracic dystrophy: KIAA0586, CSPP1, IFT140
Joubert syndrome with ocular defect: AHI1, MKS1, INPP5E, CEP41, CEP120
Juberg-Marsidi syndrome: ATRX, ATR, KRAS, HUWE1
Junctional epidermolysis bullosa mitis: COL17A1, LAD1
Juvenile Chronic Polyarthritis: HLA-B, SERPINA1
Juvenile GM 2 gangliosidosis: HEXA
Juvenile Graves' disease: HLA-DQA1, HLA-DRB1, RBM45
Juvenile Myoclonic Epilepsy of Janz: CACNB4, GABRA1, JRK, EFHC1
Juvenile Neuroaxonal Dystrophy: NAGA, TECPR2
